# Ikzf2 (IKAROS family zinc finger 2)

Organism: Mus musculus
Source: ChIP-Atlas target genes
Method: ChIP-seq peaks within 1 kb of the transcription start site, averaged over public experiments; at most 1,000 genes are listed

Genes ranked by mean peak score (1000):
Gpatch8, Ubap1, Vcl, Cmc1, Gpr19, Arln, Idh1, Kifap3, Polr2a, Itgb1, Mbd6, Mcrs1, Pigc, 4930558K02Rik, Large1, Hmga1b, Hmga1, Clcn4, Cep85, Zfp260, Snap47, Jmjd4, Atad2, S100a10, Pa2g4,
Hjurp, A730008H23Rik, Tor1aip2, Tor1aip1, Nfat5, Abi2, Mrpl52, Rpl37, Polr3d, Ext2, Acaa1a, Hnrnpa0, Tsn, Asl, Wwc2, Stx12, Acp2, Adgre4, Nup155, Tomm7, Abhd18, Zc3h11a, Zbed6, Sde2, Mfsd8,
Pomt1, Alkbh5, Sgta, Wbp4, Elf1, Rps6ka1, Ddx59, Tbrg1, Tmx3, Trmt11, Tmx1, Sprtn, Exoc8, Cttnbp2nl, Prkag2, Nup93, Smim15, Ipp, Rassf1, Pnrc2, Tram1, Snap23, Trappc9, Erc1, Agap1,
Zfp948, Pkn3, Msra, Rab14, Fkbp1a, Slc9d1, Ppp2r1a, Dcun1d2, Coro1b, Snrnp70, Casp2, Ptpn12, Rnf38, Zfp91, Lpxn, Asmt, Ints3, Pdcl, Hnrnpl, Zfp318, Sugp2, Gm38396, Armc6, Ube2t, Clta,
Psmd14, L3hypdh, Jkamp, Mettl22, Pkmyt1, Gm2237, Rbpj, Cyp4f16, Oasl1, Chmp5, Bag1, Ehmt1, Pdk2, Wdr37, Mmut, Cenpq, Gm3636, Rnf14, Ca2, Bcdin3d, Vamp4, Mprip, Celf2, Bpnt1, Fads2,
Plekha7, Vps37b, Tmem170b, Stx16, Fam110a, Pop7, Actn4, Cd48, Zfp97, Drc8, Zfp945, Ipmk, Pcyt1a, 5730455P16Rik, Oxnad1, Dph3, Plpbp, Nf1, Cish, Baz2b, Brd2, Xpo5, Polh, Fbxo28, Pigg,
Dcaf12, Tcf25, Specc1l, Rab6a, Kazald1, Zfp523, Mettl8, Fam222b, Dcaf17, Mbtps1, Fap, Plscr1, Ddx3x, Pik3ca, Mrpl30, Mitd1, Fcho2, Tti1, Rprd1b, Mib1, Ubr4, Kmt2b, Gcnt2, Zfp623, Bhlhe40,
Capza1, Fut8, Ccm2, Zfp760, Vps13a, Mtif2, Exoc2, Zfp229, Ccdc88a, Znhit1, Plod3, Zfp282, Zfp57, Cdc7, Pts, Nadk, Adipor1, Eno1, Eif5a, Ltbr, Elmod2, Polg, Wdr12, Carf, Taok2,
Cst3, Fubp3, Phb1, Lrrc8b, Nt5dc3, Echdc1, Tbc1d8, Mpp7, Rps19, Khdrbs1, Zbtb41, 2310061I04Rik, Fam13b, Ywhag, Yeats4, Thap7, Polr1has, Polr1h, Zfp64, Ccdc97, Mrps25, Vps26a, Srsf7, Tsen54, Nf2,
Zfp946, Eml6, Zfp696, Srrm1, Tbc1d9, C3ar1, Zmym4, Tcf19, Iba57, Cchcr1, Kdm4c, Gm3667, Acaa2, Tmem109, Zfp267, Ate1, Ppme1, C2cd3, Ptges3, Pgghg, Dtx2, H4c17, Stn1, Vapa, Spg7,
Fam174a, Ralbp1, Gabarapl2, Rab3gap2, Dync1li1, Pola2, Ttc9c, Hnrnpul2, Slc35b2, Itpripl2, Crtc1, Lrrc42, Ift25, Mvd, Ctsd, Fnip2, Accs, Zfp59, Commd5, Xiap, Ppard, Tmem250, Psma2, Mrpl32, Myd88,
Ahctf1, Gng11, Dmap1, Wdsub1, Ube2f, Zfp12, Zfat, Ncoa7, Slc71a2, Rock1, Gm10406, Pagr1a, Rab11a, Heatr5b, H2-T24, Gpatch11, Tlr2, Ldlr, Rmnd5a, Hinfp, Usp10, Ctnnd1, Champ1, Xrcc1, Pias1,
Upf1, Anxa1, Hp1bp3, Eif3j2, Eif3j1, Pogz, Mgat4b, Baz1a, Abtb1, Mbd4, Ift122, Cep295, Sfxn2, Arl3, Dpep2, Slc30a7, Extl2, Alg13, Trim7, Patl1, Chaf1a, Cdiptos, Cdipt, Arid5a, Suco,
Ajuba, Tnfsf9, Nup107, Ubr2, Tmtc3, Leng8, Cherp, Cep290, Fancc, Cdt1, Trip4, Csnk1g1, Fam117b, Smap1, Sppl2a, Tmed4, Mzt2, Set, Shld2, Glud1, Agpat4, Nae1, Ca7, Smyd3, Sdf4,
F2rl3, B3galt6, Iqcc, Bag6, Asb8, Srp54a, Pnn, Gtf3c1, Gdi2, Katnip, Ube2v1, Rap2b, P4hb, Mtrr, Fastkd3, Rassf5, Ibtk, Ogfod3, Hexd, Gdpd1, Strn3, Slc39a13, G2e3, Fcgr1, Arhgap12,
Map3k7, Dsn1, 2610042L04Rik, St3gal3, 2310057M21Rik, Rnf8, Herc4, Fanci, Zbtb14, Rab35, Maea, Pgap1, Armc5, Dynlt2b, Rab9, Prkce, Mink1, Birc6, Agfg1, Tal1, Raly, Gosr2, Ddx20, Otulin, Laptm4b,
Rsph3b, B9d2, Vars2, B3gnt2, Eapp, Arl6ip1, Ubfd1, Pcgf1, Maml3, Ears2, Mrpl24, Morc3, Cldn12, Ccdc93, Trim25, Sae1, Gga1, Krcc1, Dag1, Lamtor3, Pex10, Eif4ebp1, Bnip3l, Zfp882, Igsf8,
Caskin2, Akap8, Smarcal1, Mcph1, Pola1, Armcx1, Rtn3, Tsku, Tfg, Rpl14, Cdc34, Trim35, Tk1, Nampt, Afmid, Trappc5, Nras, Actr3, Thop1, Tsga10, Qtman, Sppl2b, Sfr1, Lsm7, Anapc1,
Mrpl39, Dusp2, H2-DMa, Fbh1, Ankrd16, Safb2, Safb, Heatr3, Lxn, Ctif, C2cd2, Zmym6, Osbpl1a, Vdac1, Frmd4a, Trim8, Cyfip1, Ccnyl1, Capza2, Msh3, Dhfr, Spen, Skp1, Nudt15, BC005537,
Osgepl1, Bcl7b, Lig4, Cop1, Ccser2, Zfp61, Ywhab, Scap, Wdr11, Ccdc166, Pus10, Cbx5, Nup50, Fbxl19, Ckap2, Pip4p2, Tax1bp3, Fgd2, Emc6, Ccnt2, Sumo1, Gtf3a, Pdxdc1, Nudt13, Mpv17l,
Bmyc, Wrnip1, Rab33b, Pbld2, Hnrnph3, Alg8, Ube2e1, Ascc1, Anapc16, Pvr, Ppp1r8, Ilkap, Gngt2, Amd2, Amd1, Abi3, Smg9, Gfod2, Tmem106c, Ddx11, Bmp2k, Nr1d2, Clcn2, Mtmr2, Bivm,
Scd2, Phykpl, Max, Bcl2l2, Tmub2, Rfwd3, Itga2b, Dtx3, Cnnm3, Asxl2, Tmem143, Syngr4, Scoc, Rbm4b, Slc45a4, Opa1, Phf21a, Ly96, Gemin5, Atxn2l, Zc3h18, Scaper, Zfp280b, Eda2r, Ddx50,
Tmem127, Pde6d, Mcm6, Inppl1, Cops7b, Ciao1, Trabd2b, Ndrg3, Klc3, Ctnna1, Ccni, Ccdc12, 2010109A12Rik, Ubqln2, Nudt2, Niban1, Kif24, U2af1, Mypop, Tpk1, Tmbim4, Ly6g6d, Ier3, Ciao2b, Mphosph8,
Lrrk2, Fxr2, Fibp, Btbd2, Clock, Ppp1cb, Obsl1, Mrs2, Inha, Erap1, Camsap2, Zfyve26, Tsacc, Rad51b, Cct3, Zbtb21, Rmdn1, Rassf3, Nprl3, Mesd, Eps15l1, Dele1, Tbcb, Samhd1, Rnf170,
Prkn, Polr2i, Pacrg, Ncstn, Kif3a, Hook3, Copa, Smarca4, Rabif, Nbeal1, Ltbp1, Chrac1, Trappc2b, Hnrnph1, Gmcl1, Zfp638, Mmaa, Golga7, Spred1, Ica1, Gtpbp10, E2f6, Tmem63b, Mrpl14, Gm527,
Tfcp2, Ints13, Fgfr1op2, Dennd4c, Pink1, Nfkbiz, Pabir1, Isyna1, Ube2e3, Ubac2, Armc7, Ttc39a, Ppp4r2, Mib2, Thumpd3, Rtca, Trim3, Ctbs, Dffb, Ciz1, Cep104, Aaas, Tbc1d32, Insig2, Rps10,
Wipi2, Nup58, Mthfd1, Ints2, Srebf2, Slc35e3, P4ha1, Mlst8, Abca3, Abca17, Vash2, Klhl9, Kdm7a, Nckipsd, Dynll1, Zfp704, Rbm14, Pank2, Ndfip2, Gm21992, Fam227a, Cby1, Mcf2l, Pcgf2, AU041133,
Irs2, Fnbp4, Sfi1, Hnrnpf, Six5, Napg, Irgq, Ccl2, Arih2, Zfp473, Vrk3, Flvcr1, Slx1b, Selenom, Elp6, Bola2, Ankrd26, Ppfibp1, Phf12, Myl12a, Ptgs2, Nbn, Alad, Slc39a10, Rdx,
Ifnar1, Erbb3, Utp18, Mbtd1, Fam177a2, Fam177a, Chaf1b, Upp1, Mycbp, Rps5, Pld2, Deptor, Bbs4, Sdhaf4, Kyat3, Fzd7, Rab4a, Prps1l3, Ppp1r21, Mipol1, Hsf1, Gm5617, C1qc, Bop1, Zcchc7,
Kctd18, Prelid3b, Paip2, Map4, Csf2rb, Cd2ap, Atp5mj, Adgrg1, Vps26b, Ncapd3, Cacybp, Arid4a, Utp15, Ndel1, G3bp1, Ankra2, Txnl4a, Naa12, Fam98a, Ptgs1, Mis18a, Gas2l1, Clk4, BC049762, Wbp1l,
Umad1, Rpa3, Rubcn, Rnf130, Rmi1, Hnrnpk, Dctn1, Tent4a, Pelo, Ap3m2, Ttll4, Snx14, Kdm6a, Dpf2, Ptprn, Ctbp1, Cc2d1a, Brme1, Zpbp2, Slc4a2, Polr2b, Noa1, Ctps1, Rab5a, Oard1,
Nfya, Mettl21a, Hbs1l, Ect2, Scd1, Rpp14, Htd2, Hook2, Fcsk, Vcf1, D16Ertd472e, Mtnap1, Chid1, Mlkl, Fbxo31, Micu3, Hmgn1, Ahdc1, Acap1, Tbkbp1, Klf13, Retreg2, Mrpl54, Cnppd1, Wasf1,
Hibadh, Eif3a, Cdc40, Wdr19, Pitpnb, Nrdc, Mbd3, H1f0, Banp, Uba2, Tifa, Sys1, Ralb, Pds5b, Zfp281, Smc1a, Ribc1, Pigx, Cep19, Agl, Tnrc18, Tzmp1, Ppp2ca, Med11, Cbfa2t3,
Nfe2, Srsf9, Serp1, Pten, Eif2a, Zfp959, Zc3h7a, Txndc11, Tia1, Sec23ip, Rab38, Rab21, Fcgr2b, Atg16l1, Rapgef6, Dkk1, Ift38, 1700037C18Rik, Rfxank, Pwwp2a, Mef2bl, Borcs8, Sacm1l, Rab10, Ppp6r1,
Gm3739, Elp5, Ctdnep1, Slc3a2, Sin3a, Acox3, Abhd1, Scaf1, Rras, Mphosph6, Thap12, Gm33989, B3gnt5, Serpinb8, Preb, Dek, Commd4, Matcap2, Smarcb1, Rnf150, Cnnm4, Atp6v0d1, Zfp326, Plek, Haghl,
Chmp3, Ccdc78, Ralgapb, Akr1e1, Zfp961, Klf6, Acin1, 1700123O20Rik, Zc3h8, Pum2, Prim1, Pgls, Parp16, Pard6b, Nup62, Il4i1b, Eya2, Atf5, Arpc1a, Ten1, Gypa, Cilk1, Acox1, Svop, Il6st,
Eid1, St7, Smap2, Rarg, Anapc7, Adck5, Tnks, Rtn4, Meaf6, Apeh, Trim28, Phf14, Nwd1, Coxfa4, Mtch2, Melk, Tubb6, Rela, Uspl1, Rab8a, Il27ra, Asap1, Trip12, Pbx4, Fbxo36,
Cstf3, Saysd1, Rhot1, Plekhf2, Hgs, Depp1, Arl16, Rai14, Lyst, Gabpb1, Garin5a, Emc10, Zfp809, Rsu1, Ogfrl1, Shisa5, Septin2, Hdlbp, Fbxo5, Hnrnpa1, Cactin, Birc2, Alg1, Lsm4, Fem1c,
Zhx1, Ttc23, Rab12, Pwwp3a, Prpf40a, Cox7a2l, Btaf1, Arl6ip6, Prmt6, Dnajb12, Cbln3, Ino80c, Atl3, Srf, Mocs2, Med26, Cyrib, Aldh3b1, Ndufb10, Fbxo44, Fbxo2, Dnmt1, Cox6a1, Casp9, Tet3,
Tbl3, Sart1, Rab18, Slco3a1, Mcu, Coq2, Gm3752, Cep192, Gtf2f2, Nomo1, Lipt2, Larp4, Ctc1, Btf3, Rhobtb2, Prmt2, Lrch3, Ccdc181, Tbc1d5, Sdccag8, Prpf3, Cln6, Cep170, Zscan12, Tlnrd1
